GO term: detection of bacterium
Species: Xenopus tropicalis
Database: Gene Ontology annotations
Description: The series of events in which a stimulus from a bacterium is received and converted into a molecular signal.
Identifier: GO:0016045
Synonyms: detection of bacteria
Parent terms: is a response to bacterium; is a detection of other organism
Aspect: biological process
Evidence codes: IBA biological aspect of ancestor

Genes annotated directly (3):
- nlrc4 (NLR family, CARD domain containing 4): involved in, IBA
- LOC116406436: involved in, IBA
- naip (NLR family apoptosis inhibitory protein): involved in, IBA
